# PMC8744330-13024 2021 507 MOESM2 ESM.xlsx-Table S5-Supplementary Table 5 The Conserved 3-Layer Neighborhood Of TP53 In The Co-Expression Networks TP53

Organism: Homo sapiens
Source: Enrichr library Rummagene transcription factors
Set type: gene sets mined from supplementary tables of open-access papers
Resource: https://rummagene.com/

Genes (220):
ABCF2, ABCF2-H2BK1, ABHD4, ADGRG1, AEN, AGTRAP, ALG3, ALKBH2, ANGPTL4, ANO6, APEX2, APOL6, ARAF, ARHGDIA, ASAP3, ATP6V0E1, BCL6, BMPR1A, BOC, BOP1, BYSL, C1R, C4A, C4B, C4B_2,
CALCOCO2, CASP7, CCDC86, CCT2, CCT6A, CD63, CD81, CD99, CDK4, CHI3L1, CHST3, CLIC1, CNN3, COQ8B, COTL1, CPNE8, CSF1, CYBC1, DDR1, DDX21, DDX31, DDX54, DHX30, DHX37, DPH2,
EARS2, EBNA1BP2, EEF1AKMT3, EFTUD2, EIF3B, EIF4A1, EIF4EBP1, ELK3, ENTREP1, F3, FAM89A, FARSB, FAS, FERMT2, FGF2, FHL3, FTSJ1, GART, GATAD2A, GLIS2, GLIS3, GNG5, GNG5B, GNL2, GNL3,
GPATCH4, GRWD1, GTF3C6, GTPBP4, HEATR1, HNRNPAB, HSD3B7, HSPB8, IFITM2, IFITM3, IFRD2, IGFLR1, IPO4, IRAG1, ITGB4, ITPKB, LGALS3, LIG3, LIMK2, LIMS1, LMOD1, LRIG1, LRP10, LTBR, LTV1,
MAPKAPK2, MCM3, METTL1, METTL13, MOB3C, MRTO4, MSN, MT1X, MT2A, MTA2, MVP, MYBBP1A, MYD88, NAT10, NEK6, NIP7, NOL10, NOL6, NOP16, NOP2, NQO1, NUCLEOLIN, NUP188, NUP205, ORAI1,
OSMR, PAICS, PDCD11, PDLIM4, PES1, PFAS, PFKFB3, PGAM5, PIEZO1, PIGW, PLCD1, PLIN2, PLIN3, PLOD2, PLSCR1, PNO1, POLR1A, POP1, PPAN, PPAN-P2RY11, PPM1G, PPRC1, PRICKLE3, PRPF19, PTBP1,
PTPN1, PTRH2, PTTG1IP, PUM3, PUS1, PXDC1, RELA, RFX4, RHOC, RRP12, RRP9, RRS1, SEC61A1, SERPINA3, SERPINB1, SERPING1, SETD6, SF3B3, SH3PXD2B, SHC1, SLC39A1, SLC44A3, SLC7A2, SLC8B1, SMARCA4,
SRPRB, SSRP1, STAT3, STOM, SURF4, SURF6, TEAD3, TIMM8A, TIMP1, TINF2, TLCD2, TMBIM1, TMEM176A, TMEM176B, TNFRSF1A, TNIP2, TOMM40, TP53, TRAF3IP2, TRIM47, TSR1, TTC23, TTC38, TTF2, TULP3,
TWNK, TXLNA, UCK2, UTP20, UTP4, VARS1, VASN, WASF2, WDR1, WDR4, WDR46, WDR74, WWTR1, XPO5, YBX3, ZFP36L1, ZFP36L2, ZNF395, ZNF598, ZPR1

Study: PMC8744330
